microRNA set: RP1-86D1.3
Species: Homo sapiens
Database: miEAA, NPInter mature

microRNAs (1):
hsa-miR-106a-3p
